Organism: Mus musculus
Source: CellMarker 2.0
Tissue: Epithelium
Condition: normal

Marker genes (1):
- Prox1 (prospero homeobox 1): experiment (PMID 31756561)

Cell type: Enteroendocrine cell, Epithelium
Cell Ontology: CL:0000164
Papers: Enteroendocrine Progenitor Cell-Enriched miR-7 Regulates Intestinal Epithelial Proliferation in an Xiap-Dependent Manner. Cellular and molecular gastroenterology and hepatology 2019 (PMID 31756561)
